Organism: Homo sapiens
Source: KEA3, GTEx.coexp library
Content: genes co-expressed with the kinase across GTEx samples

Co-expressed genes (300):
ABCC13, ACAP1, ACAP2, ADAM8, ADAT1, ADCY7, ADGRE2, ADGRE3, ADGRG3, ADIPOR1, AGFG1, AGO2, ANKRD13A, ANKRD44, ANXA2R, AOAH, APAF1, APBB1IP, APOBEC3A, APOBR, ARHGAP15, ARHGAP25, ARHGAP30, ARHGAP9, ARID3A,
ARID3B, ARL11, ARPC2, ARPC5, ARRB2, ASCC2, ATG3, ATG7, BAZ1A, BIN2, BIN3, BPGM, BST1, C19orf38, C3orf38, C5AR2, CACNA2D4, CAP1, CAPZA1, CASP8, CBL, CCNK, CCR1, CD300A, CD300C,
CD300LB, CD300LF, CD33, CD37, CD53, CDA, CEACAM21, CEACAM3, CFP, CHFR, CHIC2, CKLF, CLEC4A, COP1, CORO7, COTL1, CPPED1, CR1, CR1L, CRLF3, CSF2RA, CSNK1A1L, CWF19L1, CXorf38, CXorf65,
CYB5R4, CYTH4, CYTIP, DCAF12, DDIAS, DEF6, DGCR11, DHX34, DLEU2, DOCK2, DOK1, DOK3, DUS2, DUSP18, E2F2, ELF4, ELL, EPB42, ERI1, EVI2B, FAM157A, FBXL20, FCAR, FERMT3, FGD3,
FGR, FMNL1, FPR2, FYB1, GATA1, GCC1, GFI1B, GMIP, GPR132, GPR141, GPR18, GPR65, GPSM3, GRAP2, GRK6, GYPB, GYPE, H2AC11, H2BC11, H2BC4, H3-3A, HBA1, HBA2, HBB, HBD,
HBM, HCK, HCST, HELB, HPSE, IFIT1B, IFNAR2, IFNGR2, IGSF6, IKZF1, IL10RB, IL12RB1, IL17RA, IL2RG, ITGAM, ITGB2, ITGB2-AS1, LAPTM5, LAT2, LCP1, LCP2, LILRA1, LILRA6, LILRB2, LILRB3,
LIMD2, LINC00528, LINC00570, LINC00937, LMNB1, LRRC25, LSP1, LST1, LYL1, LYN, MARCHF8, MCTP2, MEFV, MFSD2B, MICB, MILR1, MKRN1, MPP1, MSL3, MTF1, MTX1, MX2, MYD88, NAIF1, NCF1,
NCF1B, NCF1C, NCF2, NCF4, NCR1, NFE2, NME8, NMI, NPL, NRM, NSUN3, NUDT1, NUTM2B-AS1, OR2W3, OSCAR, OSTF1, PADI4, PCED1B-AS1, PELATON, PFKFB4, PHOSPHO1, PIAS1, PIGB, PIK3CD, PIK3CG,
PIK3R5, PILRA, PLBD1, PLEK, PPCDC, PPP1R18, PPP4C, PRAM1, PRMT2IP, PROK2, PSTPIP1, PTGER2, PTPN22, PTPN7, PTPRC, PTPRJ, PYGL, QTGAL, R3HCC1L, R3HDM4, RAB32, RAB44, RAB8A, RAB8B, RAC2,
RASGRP4, RELT, RGL4, RGS19, RHD, RHOG, RIN3, RIT1, RNASEK, RNF10, RNF149, RP2, RUBCNL, S100Z, SAMSN1, SASH3, SCLT1, SH3BGRL3, SIGLEC14, SIGLEC5, SIGLEC7, SIGLEC9, SIRPB1, SLC12A6, SLC16A3,
SLC25A37, SLFN14, SNX20, SOWAHD, SP110, SPI1, SRPK1, ST8SIA4, STK10, STK17A, STK17B, STK4, TACC3, TAGAP, TASL, TBXAS1, THEMIS2, TLR1, TLR6, TMEM71, TMPPE, TNFSF13B, TNFSF8, TOP3A, TPK1,
TRAF3IP3, TREM1, TREML3P, TRIM10, TRIM25, TRIM58, TYROBP, USB1, USP15, USP32, USP4, VAV1, VCF1, VSTM1, VTI1A, WAS, XPO6, ZBP1, ZDHHC20, ZNF101, ZNF18, ZNF200, ZNF267, ZNF394, ZNF746

Kinase: BMP2K (BMP2 inducible kinase)
